Disease: osteogenesis imperfecta
Species: Mus musculus
Database: Alliance of Genome Resources disease annotations
Description: An osteochondrodysplasia that has material basis in a deficiency in type-I collagen which results in brittle bones and defective connective tissue.
Identifier: DOID:12347
Synonyms: brittle bone disease; Fragilitas Ossium; Lobstein's Disease; Lobstein's syndrome; Lobstein Disease; Lobsteins Disease
Parent terms: is a osteochondrodysplasia; is a collagen disease
Child terms with annotated genes: Bruck syndrome (1); Cole-Carpenter syndrome (2); osteoporosis-pseudoglioma syndrome (1); osteogenesis imperfecta type 1 (1); osteogenesis imperfecta type 8 (1); osteogenesis imperfecta type 7 (1); osteogenesis imperfecta type 17 (1); osteogenesis imperfecta type 3 (3); osteogenesis imperfecta type 4 (2); osteogenesis imperfecta type 2 (3); osteogenesis imperfecta type 13 (1); osteogenesis imperfecta type 14 (1); osteogenesis imperfecta type 5 (2); osteogenesis imperfecta type 16 (1); osteogenesis imperfecta type 10 (1); osteogenesis imperfecta type 15 (1); osteogenesis imperfecta type 12 (1); osteogenesis imperfecta type 9 (1); osteogenesis imperfecta type 6 (1); osteogenesis imperfecta type 11 (1); gnathodiaphyseal dysplasia (1); osteogenesis imperfecta type 19 (1); osteogenesis imperfecta type 18 (1); osteogenesis imperfecta type 20 (1); osteogenesis imperfecta type 21 (1)
Evidence codes: IEA electronic annotation; TAS traceable author statement

Associated genes (7):
- Bmp1 (bone morphogenetic protein 1): implicated via orthology, IEA based on bmp1a (Dre)
- Phldb1 (pleckstrin homology like domain, family B, member 1): implicated via orthology, IEA based on PHLDB1 (Hsa)
- Smad4 (SMAD family member 4): implicated, TAS (Smad4<tm2.1Cxd>) PMID:24006258
- Ccdc134 (coiled-coil domain containing 134): implicated via orthology, IEA based on CCDC134 (Hsa)
- Col1a1 (collagen, type I, alpha 1): implicated, TAS (Col1a1<m1Btlr>) PMID:28916811 | implicated via orthology, IEA based on COL1A1 (Hsa); IEA based on COL1A1 (Hsa), col1a1a (Dre), col1a1b (Dre)
- Smpd3 (sphingomyelin phosphodiesterase 3, neutral): implicated, TAS (Smpd3<fro>) PMID:16025116
- Col1a2 (collagen, type I, alpha 2): implicated, TAS (Col1a2<tm1.1Mcbr>) PMID:19594296; TAS (Col1a2<oim>) PMID:8968022 | implicated via orthology, IEA based on COL1A2 (Hsa), col1a2 (Dre)

Further genes annotated to more specific terms (22):
Kdelr2, Wnt1, Tent5a, Ano5, P4hb, Creb3l1, Crtap, Serpinf1, Sec24d, P3h1, Suco, Ppib, Sparc, Tmem38b, Fkbp10, Serpinh1, Mesd, Ifitm5, Lrp5, Mbtps2, Sp7, Plod2
